Structure: labellar taste bristle mechanosensory neuron
Species: Drosophila melanogaster
Database: Alliance of Genome Resources curated wild-type expression
Description: Mechanosensory neuron that extends its sensory dendrite into a single labellar taste bristle and has its soma with the gustatory receptor neurons and support cells of the same bristle (Montell, 2021). It follows the labial nerve and joins the maxillary-labial nerve to enter the brain, terminating in the subesophageal zone (Eichler et al., 2024). There is one of these per labellar taste bristle (around 30-40 per side) (Eichler et al., 2024).
Identifier: FBbt:00048514
Synonyms: BM-Taste; BM-Taste neuron; labellar hMSN; labellar taste bristle mechanosensitive neuron; labellar taste hair mechanosensory neuron; labial taste bristle mechanosensitive neuron
Parent terms: is a labellar taste bristle sensory neuron; is a mechanosensory neuron of adult head bristle; is a mechanosensory neuron of labellum; part of adult peripheral nervous system

Genes expressed here (1):
- fru (fruitless): (adult stage, in situ reporter) PMID:22632976
